Organism: Mus musculus
Source: MSigDB 2026.2.Mm, Mammalian Phenotype Ontology

Members (16):
Bbs4, BC004004, Cdnf, Cel, Cilk1, Cisd2, Clcn7, Cntnap4, Fnip1, Gbf1, Lhx8, Mir27a, Psap, Tm9sf5, Tmem138, Tubgcp4

Set: MP_ENHANCED_AUTOPHAGY
enhancement of the catabolic process involving the degradation of a cell's own components through the lysosomal machinery
Exact source: MP:0030941
